Organism: Homo sapiens
Source: CellMarker 2.0
Tissue: Blood vessel
Condition: normal

Marker genes (8):
- AIRE (autoimmune regulator): experiment (PMID 33597545)
- FOXN1 (forkhead box N1): experiment (PMID 33597545)
- NEUROD1 (neuronal differentiation 1): experiment (PMID 33597545)
- MYOD1 (myogenic differentiation 1): experiment (PMID 33597545)
- PSMB11 (proteasome subunit beta 11): experiment (PMID 33597545)
- LY75 (lymphocyte antigen 75): experiment (PMID 33597545)
- CLDN4 (claudin 4): experiment (PMID 33597545)
- IVL (involucrin): experiment (PMID 33597545)

Cell type: Stromal cell, Blood vessel
Cell Ontology: CL:0000499
Papers: Single-cell transcriptional profiling of human thymic stroma uncovers novel cellular heterogeneity in the thymic medulla. Nature communications 2021 (PMID 33597545)
